CARUBICIN
Homo sapiens, DGIdb

Targets (9):
- THRB (thyroid hormone receptor beta): DTC
- RECQL (RecQ like helicase): DTC
- POLK (DNA polymerase kappa): DTC
- MAPT (microtubule associated protein tau): DTC
- AR (androgen receptor): DTC
- BLM (BLM RecQ like helicase): DTC
- APEX1 (apurinic/apyrimidinic endodeoxyribonuclease 1): DTC
- EHMT2 (euchromatic histone lysine methyltransferase 2): DTC
- HTT (huntingtin): DTC
